# DMRTB1 (DMRT like family B with proline rich C-terminal 1)

Organism: Homo sapiens
Source: ChEA3 tissue library, innate immunity
Content: genes co-expressed with the factor in samples of this tissue

Co-expressed genes (300):
RP11-145A3.4, AC079780.3, SPAM1, RP11-681H10.1, RP11-74M13.5, AL356806.3, RP11-434C1.4, RP5-1108M17.5, HYAL6P, FGF21, MORF4L2P1, AC104057.1, RP1-139G21.4, OR2AT2P, KRT20, RP11-419C19.3, OR1J4, PCNPP4, RP11-17P16.2, ISM2, RP13-643D4.1, RP11-81M19.1, RP13-766D20.1, CYB5AP5, KRTAP22-1,
WI2-2334D6.1, OR5B12, ABC9-43961700F1.1, CFAP276, RPL31P53, TBC1D21, KRTAP19-5, AP000860.2, AC114760.1, RBMY1B, CT62, ZNF165, DRD5P2, HAUS1P3, OR8K4P, RPL39P34, VTCN1, LL0YNC03-29C1.1, RBMY1A1, OR6C66P, PFN3, RP11-1058G23.1, OR7E115P, RP11-1252D15.1, RP11-160K17.1,
RPS29P24, DEFB108E, RP11-490P13.2, SEPTIN14P21, RP11-746P2.6, AP006294.2, RP11-560A7.1, RP1-281E18.1, RP11-483E23.5, OR5BS1, RP11-876F14.2, AC006133.3, MTND6P20, RPL7AP69, SMCP, RP4-640E24.1, KRT19P6, RP11-234P3.4, RP11-489M13.2, PPATP2, RP11-378N18.1, SERPINC1, RP11-56P9.6, RP11-10I6.2, SLC17A1,
AC037482.2, AC074290.1, RP11-502M1.1, ZNF444P1, MARK2P10, TULP3P1, OR10Z1, ELL2P3, RAD51AP2, GHRH, LARP1BP1, HTR6, MTND4P5, TNP1, OR5M9, ADAM21P1, AC090954.5, HMGN1P17, RP11-160C18.2, OR2B4P, NCBP2L, BOD1P1, VDAC1P13, DSTNP4, SNRPCP9,
THAP12P6, RP11-278J20.2, OR51E1, RP11-432M8.15, RAC1P8, AC069157.1, NMBR, OR13C9, RP11-32B5.2, KRT18P62, OR52E2, RP11-192B18.1, RP11-170L9.1, USP17L20, CTD-2183H9.7, IGLC4, DBNDD1, MTCYBP4, RP11-68E19.1, PRAMEF26, RP11-331O9.2, CTB-14A14.1, RP11-216M21.8, LRRC3C, PRR23B,
OR7E43P, BMP15, CNGA2, RP13-254B10.1, SNRPGP20, RP11-332P22.2, C2CD4C, NDUFB2P1, RP11-545J16.1, RPL37P25, AC008173.1, PHB1P14, USP17L18, RPS19P6, RP11-48L13.1, CTC-327F10.1, MTCO3P28, CTD-2054H24.1, SLC27A6, OR1L6, RPL21P12, NWD2, PRR20C, BMS1P10, RP11-740N7.3,
MTND1P4, KRT18P66, RP11-844G16.1, RP13-359K18.1, SERP2, RP4-724P12.1, INTS4P1, OR5AL2P, RP11-375D13.1, MTCO3P18, RBMY1E, MTND1P31, RP11-356C4.6, XXYAC-YM21GA2.1, OR5V1, RP11-20I6.1, GSTA3, CRYBA4, CDX4, AC000362.1, AP000641.1, OR5M7P, ABT1P1, CTD-3057O21.1, RP11-510I6.3,
ANO2, KRTAP13-5P, AGGF1P5, NECAB2, RP11-51L5.4, SNRPGP1, MTND6P25, NTS, RP11-397K18.1, RP5-1049N15.2, ADAM20P2, HSPA1A, FAM81B, FZD8, KNOP1P2, ARSFP1, OR4C15, RP1-20N18.4, RP13-279N23.2, AC092421.1, NUP62CL, OR2W1, ADIPOR1P1, DSCAM, MIX23P2,
RPS4XP12, SH3BP4, LL0XNC01-105G4.3, MUC7, RP11-50O21.1, RP11-118M12.1, RP11-12P19.2, TVP23C-CDRT4, PGLYRP3, GULP1, AC091180.1, BEX2, EXOSC6, DUX4L21, RP11-6B19.3, HNRNPA3P6, SEC61G, OR6C71P, OR2B3, CPS1, MARK2P11, PABPC1P7, MTCO1P55, RP1-223D17.1, RP11-500M10.1,
CTD-2356P16.6, ACTR3BP6, AGPAT5, CRABP1, RP11-644F5.17, TAC1, DUX4L25, CRIP2, CYP7A1, KHDC3L, FAT1P1, RP11-474C8.5, RP11-253M7.3, CFAP144, HTR2C, RP11-146P2.1, RP11-436P7.1, OR5H5P, DRC4, RGS9BP, RP11-432M24.4, MOB4, PHGDH, MRPS17P3, KB-288A10.19,
ARHGEF10, SLC9C1, CENPV, TH, CYP1D1P, VASH2, MXRA7, DUX4L20, DUX4L22, DUX4L23, DUX4L24, RP1-85D24.1, CTC-512J12.7, WNT6, CPNE4, TUBB8P7, ALPK2, MYH15, MKRN4P, SYTL5, TDRP, NPY5R, RP11-466P24.5, PRH2, MTCO1P9,
AMBP, MAL2, HMX1, LZTS1, PLEKHG4B, CACYBPP2, RP11-611L7.2, CTB-88F18.2, FBXW10B, UCHL1, RP11-468N14.09, TRARG1, ABCB6, RP11-1166P10.6, OR5F2P, ITIH2, ING1, HS6ST3, RP11-468O2.1, RPS2P41, MTATP6P24, KRTAP24-1, UNCX, CAPN9, MYO16
